# anterior segment dysgenesis

Organism: Homo sapiens
Source: GenCC gene-disease validity submissions

Genes (4):
- FOXD3 (forkhead box D3): limited (autosomal dominant, G2P) PMID:22815627
- FOXE3 (forkhead box E3): definitive (semidominant, ClinGen) PMID:10652278 PMID:11159941
- POMK (protein O-mannose kinase): limited (autosomal dominant, PanelApp Australia) PMID:24556084 PMID:24925318
- WRAP73 (WD repeat containing, antisense to TP73): moderate (autosomal recessive, PanelApp Australia) PMID:33693649

Identifier: MONDO:0019503
